Organism: Homo sapiens
Source: Harmonizome
Significance values for all gene-SNP pairs testing likelihood that SNP affects gene expression

## chr14_90804831_C_G_b38
SNP on Chromosome 14 (Genotype Tissue Expression, rs1286318)
Genes: TTC7B

## chr6_170554884_C_T_b38
SNP on Chromosome 6 (Genotype Tissue Expression, rs17860796)
Genes: PDCD2

## chr4_120769450_G_C_b38
SNP on Chromosome 4 (Genotype Tissue Expression, rs6842174)
Genes: PRDM5

## chr6_31411338_G_A_b38
SNP on Chromosome 6 (Genotype Tissue Expression, rs1131896)
Genes: MICA

## chrX_155268381_C_A_b38
SNP on Chromosome X (Genotype Tissue Expression, rs3105279)
Genes: F8A1

## chr5_148198947_AT_A_b38
SNP on Chromosome 5 (Genotype Tissue Expression, rs5872065)
Genes: SPINK6, FBXO38

## chr16_51539208_C_T_b38
SNP on Chromosome 16 (Genotype Tissue Expression, rs28514893)
Genes: SALL1

## chr5_74742164_C_T_b38
SNP on Chromosome 5 (Genotype Tissue Expression, rs72764647)
Genes: NSA2

## chr7_1159107_C_A_b38
SNP on Chromosome 7 (Genotype Tissue Expression, rs4075937)
Genes: ZFAND2A

## chr6_29941979_G_C_b38
SNP on Chromosome 6 (Genotype Tissue Expression, rs9260109)
Genes: HLA-A

## chr21_44870645_A_C_b38
SNP on Chromosome 21 (Genotype Tissue Expression, rs235370)
Genes: PTTG1IP

## chr9_98192147_G_A_b38
SNP on Chromosome 9 (Genotype Tissue Expression, rs28703824)
Genes: CORO2A

## chr16_19556707_C_G_b38
SNP on Chromosome 16 (Genotype Tissue Expression, rs2028265)
Genes: CCP110

## chr1_37768762_G_C_b38
SNP on Chromosome 1 (Genotype Tissue Expression, rs562227)
Genes: INPP5B

## chr17_6629889_G_A_b38
SNP on Chromosome 17 (Genotype Tissue Expression, rs9909670)
Genes: KIAA0753

## chr5_128917534_C_T_b38
SNP on Chromosome 5 (Genotype Tissue Expression, rs34217034)
Genes: SLC27A6

## chr17_76005975_T_G_b38
SNP on Chromosome 17 (Genotype Tissue Expression, rs1135531)
Genes: TEN1

## chr15_41528970_T_C_b38
SNP on Chromosome 15 (Genotype Tissue Expression, rs1200348)
Genes: RPAP1

## chr5_177795616_T_C_b38
SNP on Chromosome 5 (Genotype Tissue Expression, rs62397663)
Genes: FAM153A

## chr17_46246059_C_T_b38
SNP on Chromosome 17 (Genotype Tissue Expression, rs1724404)
Genes: MAPT

## chr8_42329061_T_C_b38
SNP on Chromosome 8 (Genotype Tissue Expression, rs2272732)
Genes: POLG2

## chr14_100336148_T_C_b38
SNP on Chromosome 14 (Genotype Tissue Expression, rs10142340)
Genes: SLC25A29

## chr6_24441177_G_A_b38
SNP on Chromosome 6 (Genotype Tissue Expression, rs2753914)
Genes: ALDH5A1, GPLD1

## chr2_27438247_AG_A_b38
SNP on Chromosome 2 (Genotype Tissue Expression, rs138746018)
Genes: SNX17

## chr16_23914030_G_A_b38
SNP on Chromosome 16 (Genotype Tissue Expression, rs8051390)
Genes: PRKCB

## chr7_128420671_T_G_b38
SNP on Chromosome 7 (Genotype Tissue Expression, rs11973781)
Genes: IMPDH1

## chr2_168874432_G_A_b38
SNP on Chromosome 2 (Genotype Tissue Expression, rs499160)
Genes: SPC25

## chr1_192561418_A_G_b38
SNP on Chromosome 1 (Genotype Tissue Expression, rs2760524)
Genes: RGS1

## chr12_48703429_C_T_b38
SNP on Chromosome 12 (Genotype Tissue Expression, rs7964801)
Genes: KANSL2

## chr9_75992743_T_G_b38
SNP on Chromosome 9 (Genotype Tissue Expression, rs1339252)
Genes: PCSK5


Collection: GTEx eQTL 2025
